Organism: Homo sapiens
Source: Rat Genome Database Pathway Ontology annotations
Evidence codes: EXP inferred from experiment

Genes annotated directly: EXP from SMPDB (60):
- SCN5A (sodium voltage-gated channel alpha subunit 5)
- CACNB1 (calcium voltage-gated channel auxiliary subunit beta 1)
- TNNC1 (troponin C1, slow skeletal and cardiac type)
- KCNQ1 (potassium voltage-gated channel subfamily Q member 1)
- KCNE2 (potassium voltage-gated channel subfamily E regulatory subunit 2)
- KCNK1 (potassium two pore domain channel subfamily K member 1)
- KCNH2 (potassium voltage-gated channel subfamily H member 2)
- SNTB1 (syntrophin beta 1)
- TNNT1 (troponin T1, slow skeletal type)
- ALG10B (ALG10 alpha-1,2-glucosyltransferase B)
- ABCC9 (ATP binding cassette subfamily C member 9)
- KCNJ5 (potassium inwardly rectifying channel subfamily J member 5)
- HCN4 (hyperpolarization activated cyclic nucleotide gated potassium channel 4)
- TNNT2 (troponin T2, cardiac type)
- TPM2 (tropomyosin 2)
- TNNC2 (troponin C2, fast skeletal type)
- ITPR1 (inositol 1,4,5-trisphosphate receptor type 1)
- TNNI2 (troponin I2, fast skeletal type)
- TNNI3 (troponin I3, cardiac type)
- CHRM2 (cholinergic receptor muscarinic 2)
- PRKACA (protein kinase cAMP-activated catalytic subunit alpha)
- CACNA1H (calcium voltage-gated channel subunit alpha1 H)
- SNTA1 (syntrophin alpha 1)
- KCNJ2 (potassium inwardly rectifying channel subfamily J member 2)
- AGTR1 (angiotensin II receptor type 1)
- CACNA1G (calcium voltage-gated channel subunit alpha1 G)
- CACNA1C (calcium voltage-gated channel subunit alpha1 C)
- KCNE1 (potassium voltage-gated channel subfamily E regulatory subunit 1)
- KCNIP2 (potassium voltage-gated channel interacting protein 2)
- RYR2 (ryanodine receptor 2)
- TNNT3 (troponin T3, fast skeletal type)
- ADRB1 (adrenoceptor beta 1)
- PLN (phospholamban)
- ATP1A3 (ATPase Na+/K+ transporting subunit alpha 3)
- FXYD2 (FXYD domain containing ion transport regulator 2)
- KCNJ11 (potassium inwardly rectifying channel subfamily J member 11)
- KCNJ4 (potassium inwardly rectifying channel subfamily J member 4)
- TNNI1 (troponin I1, slow skeletal type)
- KCNJ8 (potassium inwardly rectifying channel subfamily J member 8)
- ATP1B4 (ATPase Na+/K+ transporting family member beta 4)
- ATP1B3 (ATPase Na+/K+ transporting subunit beta 3)
- ATP1B2 (ATPase Na+/K+ transporting subunit beta 2)
- CALM1 (calmodulin 1)
- TPM1 (tropomyosin 1)
- ATP2A2 (ATPase sarcoplasmic/endoplasmic reticulum Ca2+ transporting 2)
- PLCB1 (phospholipase C beta 1)
- KCND3 (potassium voltage-gated channel subfamily D member 3)
- PRKAR1A (protein kinase cAMP-dependent type I regulatory subunit alpha)
- MYLK (myosin light chain kinase)
- ABCC8 (ATP binding cassette subfamily C member 8)
- CACNA2D2 (calcium voltage-gated channel auxiliary subunit alpha2delta 2)
- ATP1A1 (ATPase Na+/K+ transporting subunit alpha 1)
- SNTB2 (syntrophin beta 2)
- KCNJ3 (potassium inwardly rectifying channel subfamily J member 3)
- ATP1A4 (ATPase Na+/K+ transporting subunit alpha 4)
- SLC8A1 (solute carrier family 8 member A1)
- DLG1 (discs large MAGUK scaffold protein 1)
- ATP1B1 (ATPase Na+/K+ transporting subunit beta 1)
- KCNA5 (potassium voltage-gated channel subfamily A member 5)
- ATP1A2 (ATPase Na+/K+ transporting subunit alpha 2)

Pathway: fosphenytoin pharmacodynamics pathway
The pathway of fosphenytoin-target interaction and of the biochemical or physiological responses to drug. Fosphenytoin is a water-soluble phenytoin prodrug used for the treatment of epilepsy. Genetic variations can cause differences in the response of the organism to the drug.
Identifier: PW:0002298
Parent terms: is a fosphenytoin drug pathway
